Organism: Homo sapiens
Source: Probes & Drugs

Targets (10):
- NR1I2 (nuclear receptor subfamily 1 group I member 2): biochemical pActivity 5.18
- ADORA3 (adenosine A3 receptor): biochemical pActivity 4.64
- AR (androgen receptor): biochemical pActivity 4.82
- TBXA2R (thromboxane A2 receptor): biochemical pActivity 4.96
- PTGS2 (prostaglandin-endoperoxide synthase 2): biochemical pActivity 7.24
- PTGS1 (prostaglandin-endoperoxide synthase 1): biochemical pActivity 6.7
- EGFR (epidermal growth factor receptor): biochemical pActivity 8.7
- OPRD1 (opioid receptor delta 1): biochemical pActivity 4.52
- PDE4D (phosphodiesterase 4D): biochemical pActivity 6.09
- ADRA2A (adrenoceptor alpha 2A): cellular pActivity 4.55

Compound: PROQUAZONE
